Transcription factor: MBD1 (methyl-CpG binding domain protein 1)
Species: Homo sapiens
Database: ChEA3 tissue library, adipose
Content: genes co-expressed with the factor in samples of this tissue

Co-expressed genes (300):
SRRT, OTUD5, SUPT5H, SPOUT1, DHX16, ATF6B, ZNF76, GDI1, GORASP1, DXO, TMUB2, BRD2, PYGO2, ZFYVE27, CLK2, MUS81, GGA3, INO80E, DPH7, PHF1, PPIL2, AKAP17A, CENPT, BAG6, ARAF,
GLYR1, SNRNP70, MED24, APBB3, LZTR1, TTC31, TRIM26, NCOA5, PPT2, RUSF1, CDK9, NXF1, GPAT4, STRADA, SH2B1, SH3GLB2, USP21, CSNK1D, VARS2, INTS15, SUGP1, FHIP2B, SMPD4, CRTC2, PRR14,
KAT2A, POLL, HDAC6, ASCC2, PCED1A, TBC1D17, LEMD2, ZNF862, RNF31, PLD2, ZNF692, TRIP10, STARD3, CPSF7, RXRB, PLCG1, INPPL1, ULK3, PRPF6, TRMT1, WDR6, ZNF783, GALT, PBX2, RANBP3,
TBKBP1, RGL2, CNTROB, QRICH1, RNF167, WASH2P, LPCAT4, TYK2, INPP5E, TOP3B, TUT1, SUGP2, UBQLN4, CIZ1, CCNL2, ZNF276, RELA, TUBGCP6, NISCH, SIRT7, ERCC3, METTL25B, TRMT2A, NAXD, GPR108,
ACIN1, ENGASE, SYVN1, HECTD3, SF1, ATG4B, ACTR1B, MOGS, KLC4, POLG, CDK11A, USP19, SSBP3, PIAS3, PRICKLE4, INTS11, PEAR1, MAU2, FBXL6, DELE1, RING1, CAMTA2, SART1, DCAF15, PI4KB,
CDC37, HDAC7, CMTR1, NUCB1, TUBG2, LCAT, UBA1, TSC2, RAB5B, ILF3, SLC12A4, CD2BP2, CDK10, TAF1C, GIT1, FLOT2, STK11IP, MAP3K6, MAP4K2, FRS3, HDAC10, JMJD7-PLA2G4B, ARHGAP1, CPSF1, MINK1,
MBD6, TAB1, STAT6, ZNF251, PAN2, PBXIP1, CXXC1, SIN3B, ZFYVE19, CCAR2, ZMIZ2, ARHGEF1, SGSM3, DAXX, TMEM214, RECQL5, DGCR8, CALCOCO1, PNKP, SEC24C, RBM10, RHOT2, MEN1, PYCR2, LDLRAP1,
DNAJB2, SMARCD1, IRF3, ARHGAP33, TRIM3, KIFC2, CPSF4, NPEPL1, RP4-800G7.2, RUSC1, CSNK1E, IFFO1, PIGG, MMS19, CDK11B, FLII, COG1, GNAI2, TBCD, NAT9, TBC1D9B, ACD, AUP1, SAFB2, STK36,
RNPS1, WRAP73, DPAGT1, U2AF2, MED22, ATXN2L, TEPSIN, MTHFSD, EGLN2, PLA2G6, GGT7, NUDCD3, WDR45, ZNF707, WDTC1, GNL1, CDK5RAP3, NFRKB, DNM2, GTPBP2, SLC25A28, CRELD1, DTX3, GIGYF1, PAF1,
CHKB, NDST2, PILRB, FBXO44, ATP13A1, UCKL1, NSUN5P1, RP11-864I4.1, FGFR1, FAM193B, QTRT1, PELP1, EHBP1L1, TMEM109, TMEM150A, HSF4, ZNF384, CCS, ZDHHC18, TCF25, EXOC3, VPS39, RAB11FIP3, LRSAM1, MAPRE3,
TBC1D25, POLM, MZF1, MAN2C1, LAS1L, MRI1, SHFL, EXOC7, PRPF40B, MTMR9LP, CTDSP1, ARRDC1, CDH24, VPS16, PRMT2, SF3A1, AKAP8L, PXN, DPH1, TEAD2, LENG8, KAT5, C2CD2L, CDIP1, EWSR1,
FLOT1, CNOT3, RP5-966M1.6, MSL1, SLC35A4, TSPYL2, PTOV1, TMEM8B, FBRS, CNPPD1, UBA7, SAXO4, COASY, ARL8A, DBNL, UBTF, KCTD13, NPRL2, PIP4K2B, YJEFN3, MLLT6, STRN4, RAD23A, FHIP1B, DHPS
